GO term: leading edge of lamellipodium
Species: Gallus gallus
Database: Gene Ontology annotations
Description: That part of the lamellipodium which represents the distal part of the structure.
Identifier: GO:0061851
Parent terms: is a cell leading edge; part of lamellipodium
Aspect: cellular component
Evidence codes: IEA electronic annotation

Genes annotated directly (1):
- DUSP22 (dual specificity phosphatase 22): located in, IEA
